# PROSTATE CANCER

Organism: Homo sapiens
Source: Enrichr library ClinVar 2025
Set type: genes associated with a disease
Resource: https://www.ncbi.nlm.nih.gov/clinvar/

Genes (33):
- AIFM1 (apoptosis inducing factor mitochondria associated 1)
- AP3B1 (adaptor related protein complex 3 subunit beta 1)
- AREG (amphiregulin)
- ARTN (artemin)
- ATM (ATM serine/threonine kinase)
- BRAF (B-Raf proto-oncogene, serine/threonine kinase)
- BRCA1 (BRCA1 DNA repair associated)
- BRCA2 (BRCA2 DNA repair associated)
- CHEK2 (checkpoint kinase 2)
- COL1A1 (collagen type I alpha 1 chain)
- DEAF1 (DEAF1 transcription factor)
- EHBP1 (EH domain binding protein 1)
- ELAC2 (elaC ribonuclease Z 2)
- FANCA (FA complementation group A)
- FZR1 (fizzy and cell division cycle 20 related 1)
- GABRB2 (gamma-aminobutyric acid type A receptor subunit beta2)
- HOXB13 (homeobox B13)
- IMPG2 (interphotoreceptor matrix proteoglycan 2)
- KLLN (killin, p53 regulated DNA replication inhibitor)
- MAD1L1 (mitotic arrest deficient 1 like 1)
- MLDHR (mitochondrial lactate dehydrogenase regulator)
- MSH6 (mutS homolog 6)
- MSR1 (macrophage scavenger receptor 1)
- MYH3 (myosin heavy chain 3)
- NHS (NHS actin remodeling regulator)
- NRAS (NRAS proto-oncogene, GTPase)
- PKHD1 (PKHD1 ciliary IPT domain containing fibrocystin/polyductin)
- PTEN (phosphatase and tensin homolog)
- RAD50 (RAD50 double strand break repair protein)
- SLC13A3 (solute carrier family 13 member 3)
- SLC5A2 (solute carrier family 5 member 2)
- SUFU (SUFU negative regulator of hedgehog signaling)
- TP53 (tumor protein p53)
